Organism: Homo sapiens
Source: Human Phenotype Ontology gene annotations

Genes with this phenotype in their diseases (5):
- PEX5 (peroxisomal biogenesis factor 5): peroxisome biogenesis disorder 2B (OMIM:202370); peroxisome biogenesis disorder 2A (Zellweger) (OMIM:214110)
- ABCD1 (ATP binding cassette subfamily D member 1): adrenoleukodystrophy (OMIM:300100)
- CPT2 (carnitine palmitoyltransferase 2): carnitine palmitoyl transferase II deficiency, neonatal form (OMIM:608836); Carnitine palmitoyl transferase II deficiency, myopathic form (ORPHA:228302, frequent)
- PEX19 (peroxisomal biogenesis factor 19): peroxisome biogenesis disorder 12A (Zellweger) (OMIM:614886, 1/1)
- PEX1 (peroxisomal biogenesis factor 1): peroxisome biogenesis disorder 1A (Zellweger) (OMIM:214100, 3/3)

Phenotype: Elevated circulating long chain fatty acid concentration
Increased concentration of long-chain fatty acids in the blood circulation.
Identifier: HP:0003455
Synonyms: Elevated long chain fatty acids; Elevated serum long-chain fatty acids; Increased serum long-chain fatty acids
Parent terms: is a Abnormal circulating long-chain fatty-acid concentration
